fructose 6-phosphate aldolase activity
Escherichia coli K-12, Gene Ontology annotations

Catalysis of the reaction: D-fructose-6-phosphate = dihydroxyacetone + D-glyceraldehyde-3-phosphate.

Identifier: GO:0097023
Parent terms: is a aldehyde-lyase activity
Aspect: molecular function
Evidence codes: IDA direct assay; IEA electronic annotation

Genes annotated directly (2):
- fsaA (fructose-6-phosphate aldolase 1): enables, IDA PMID:11120740; IEA
- fsaB (fructose-6-phosphate aldolase 2): enables, IEA
